Organism: Mus musculus
Source: MSigDB 2026.2.Mm, Mammalian Phenotype Ontology

Members (9):
- 1700067K01Rik (RIKEN cDNA 1700067K01 gene)
- Adm (adrenomedullin)
- Bmp5 (bone morphogenetic protein 5)
- Cdh5 (cadherin 5)
- Dll4 (delta like canonical Notch ligand 4)
- Hoxa13 (homeobox A13)
- Kctd10 (potassium channel tetramerisation domain containing 10)
- Ramp2 (receptor (calcitonin) activity modifying protein 2)
- Tbx4 (T-box 4)

Gene list: MP_ABNORMAL_UMBILICAL_ARTERY_MORPHOLOGY
any structural anomaly of the paired arteries that bring unoxygenated blood back to the placenta from the dorsal aorta through the umbilical cord
Exact source: MP:0003230
